# NCIH1373

Organism: Homo sapiens
Source: Harmonizome dataset CCLE Cell Line Gene Expression Profiles
Set type: cell line
Association: gene-cell line associations by differential expression of gene across cell lines
Measurement: gene expression by microarray

High expression (190):
GCLC, ZMYM1, HEATR4, ZSCAN20, BLID, ANTXR2, UBE2K, ENOPH1, RASA1, CFAP53, LHX1, DNHD1, IFNE, ST20, RAB40A, ZNF473CR, MIR100HG, MCM3AP-AS1, LOC100652768, DHX32, DNAJB14, NOX5, SDAD1, LOC100506403, STX1A,
OR2J2, IDS, SUMO3, LOC100506358, PHC2, TACR1, DNAH2, TAAR8, BCS1L, BOD1L1, CCDC17, PNPLA5, NCDN, KLHL5, MCTS1, SLC46A2, PCARE, MSANTD3, SPATA19, MT1M, NUP54, FAM120A, METAP1, GPAT3, PTPN12,
PCDHB1, TRIM78P, LY6G5B, LOC100130111, FAM184B, DBF4B, KLHL31, CKS2, LOC286177, TRIO, RPL32P3, TIPARP, FAM225A, STARD6, ADGRF1, LRRC72, GAS2L1, IFNW1, A4GNT, SGO2, CC2D2A, WDR64, BRD8, USF3, NPFF,
EYS, ZNF718, H2AZ1, LPIN3, HCG27, XRCC2, DCAF4L1, TYW5, OR8B8, GPATCH8, D21S2088E, KRTAP13-1, AFAP1-AS1, VWA7, SPATS2L, ZBTB7C-AS2, SHARPIN, DGCR5, ADAM8, PGBD4, INTU, SMC4, TSPAN5, EHBP1, GUCY1B2,
SLC67A1-AS, RING1, C1orf220, TRAPPC3, ZNF185, LOC100506446, SFXN5, PRSS3, LOC100289230, WDFY3, TJAP1, TPD52L3, GRPEL1, QTGAL, LRP2BP, PDS5A, LOC100128840, PNLIP, RBM12B-AS1, KCNH4, HECW1, SMURF2, OR7A17, PRM2, CLHC1,
CIMAP2, ORMDL1, ZNF268, ECPAS, PCDHGA1, TAP2, LRRC18, SMURF1, HACD4, F2RL1, GPX3, ITPR3, RBPJ, ACOXL, IRS1, FKTN, PCDH11X, DNAAF6, ARR3, KANSL2, TREH, CARD19, LOC401134, IFNA1, VMP1,
SSTR4, CENPE, MAPK15, EPHX3, DAOA-AS1, LOC100506558, FITM1, PATE1, DHX36, TAS2R5, TAS2R16, TXNRD1, ARL14, TLR6, SEPTIN12, MMP14, LOC284788, CCNT1, CCNB1, KRTAP4-1, ACOT6, LHB, TRAPPC12, HP, DELE1,
PHF1, STN1, ACBD4, FOSL1, NGEF, PSORS1C1, RPL13AP17, HJURP, ZNF75A, ZNF83, ZDHHC11, PEX6, TRERF1, NAA25, HPCAL1

Low expression (143):
ADISSP, UFD1, ARPIN, SUSD6, OR2J3, ACADSB, CSNK2A1, NLRP10, ZNF624, LRRC28, VTCN1, COXFA4, ISY1, SNAP29, HDIP1, ESS2, GEMIN8, SLC25A1, CCDC126, EFL1, TMEM52B, VPS13C, SPIDR, AANAT, TBC1D20,
PRDX5, SOD2, BCDIN3D, S100G, NUFIP1, SLC16A1, EMG1, PIGU, DYNLRB1, GDNF, SLC25A30, TMX4, MRPS14, CYB5B, TCF12, IFT52, PLCXD1, DTNBP1, ACSL1, BLOC1S3, CCNJ, DYNC2LI1, RHOXF1, DHPS, SCARB1,
SCAND1, RWDD2A, ATP6V1E1, CDKAL1, IFNAR2, KCNE1, MIPEP, TAF12, MRPL40, AKAP11, TFF2, TXNDC16, MUC17, RCAN1, EAF2, AHCY, EDEM2, FRY-AS1, KICS2, GARRE1, CFAP100, TSLP, TPT1, PEPD, RALY,
RAB2A, DGCR2, CA5BP1, IDH2, MPC2, ALKBH7, HINT3, ANKRD45, NPAP1, LONRF1, ESD, DDHD2, PPP6C, GPKOW, TMEM50B, LYRM1, ZNF566, ZBTB21, RNFT1, CABP7, C22orf39, UBE2J1, FKBP1A, FAM8A1, UXT,
RTF2, DDT, GRIN2C, NCKAP5, C1QTNF2, ARFGEF2, UGT1A6, VCF2, RPS27L, PIAS4, TOP2B, CUL3, CFAP298, NDUFA7, NUCB2, GTF2F1, MDM2, SYT14, SSR1, NSFL1C, TANGO2, ATP6AP2, KLHL7, GLE1, ARL3,
TFPT, CASP12, CYB5D2, TMEM260, NOP53, PXYLP1, LINC02905, SLC1A4, ZNF780A, BEND5, TBC1D5, GORASP1, EFCAB7, COP1, PSENEN, IL17RA, CAPN7, SPTA1
